DYNC1LI2 (Homo sapiens): relations recorded in curated interaction databases

DYNC1LI2 interacts with ACTR1A (BioGRID) [PMID 34079125, 35271311]; ANKLE2 (BioGRID) [PMID 28718761]; ANXA2 (BioGRID) [PMID 28718761]; APP (BioGRID) [PMID 21832049]; ARFGAP1 (BioGRID) [PMID 28718761]; ARHGAP1 (BioGRID) [PMID 28718761]; ARL10 (BioGRID) [PMID 35844135]; ARL8B (BioGRID) [PMID 35844135]; ATG2A (BioGRID) [PMID 28718761]; BAP1 (BioGRID) [PMID 35446349]; BICD2 (BioGRID) [PMID 28718761]; BRCA2 (BioGRID) [PMID 27433848]; BTF3L4 (BioGRID) [PMID 28718761]; C2CD2 (IntAct/BioGRID) [PMID 26186194, 28514442, 33961781]; C9orf78 (BioGRID) [PMID 35241646]; CALD1 (BioGRID) [PMID 28718761]; CAPZB (BioGRID) [PMID 35271311, 35831314]; CASP8 (BioGRID) [PMID 28718761]; CAST (BioGRID) [PMID 28718761]; CCDC43 (BioGRID) [PMID 28718761]; CDC5L (IntAct/BioGRID) [PMID 20467437]; CEP41 (BioGRID) [PMID 28718761]; CFTR (IntAct/BioGRID) [PMID 26618866, 36012204]; CIAO1 (BioGRID) [PMID 37689310]; CLCC1 (BioGRID) [PMID 28718761].
DYNC1LI2 interacts with CLEC16A (BioGRID) [PMID 28718761]; CLIP1 (BioGRID) [PMID 35271311]; CLUH (BioGRID) [PMID 26344197]; CORO1B (BioGRID) [PMID 28718761]; CORO1C (BioGRID) [PMID 28718761]; CSNK1A1 (BioGRID) [PMID 35831314]; CSNK2A2 (BioGRID) [PMID 35271311]; CSTL1 (BioGRID) [PMID 33961781]; CUL3 (IntAct/BioGRID) [PMID 21145461]; CUL4B (BioGRID) [PMID 28718761]; CYP2J2 (BioGRID) [PMID 33961781]; DBNL (BioGRID) [PMID 28718761]; DCTN1 (BioGRID) [PMID 28718761, 34079125, 35271311]; DCTN2 (BioGRID) [PMID 28718761, 35271311]; DDX39B (BioGRID) [PMID 27684187]; DIDO1 (BioGRID) [PMID 35831314]; DLD (BioGRID) [PMID 28718761]; DLST (BioGRID) [PMID 35831314]; DMTN (IntAct/BioGRID/HPRD) [PMID 16169070]; DNAH7 (IntAct) [PMID 20360068]; DYNC1H1 (IntAct/BioGRID) [PMID 22863883, 22939629, 24986880, 26344197, 26496610, 28718761 and 2 more]; DYNC1I1 (IntAct/BioGRID) [PMID 28514442, 28718761, 33961781]; DYNC1I2 (IntAct/BioGRID) [PMID 22863883, 24986880, 26344197, 28514442, 28718761, 33961781 and 2 more]; DYNC1LI1 (BioGRID) [PMID 22863883, 22939629, 33961781, 35271311, 35831314]; DYNLL1 (IntAct/BioGRID) [PMID 20360068, 22863883, 24986880, 26496610, 33961781, 35271311].
DYNC1LI2 interacts with DYNLL2 (BioGRID) [PMID 33961781, 35271311]; DYNLRB1 (IntAct/BioGRID) [PMID 22863883, 24986880, 35271311]; DYNLT1 (IntAct/BioGRID) [PMID 22939629, 24986880, 26344197, 26638075, 27173435, 28718761 and 1 more]; DYNLT3 (BioGRID) [PMID 22863883, 22939629]; EFHD2 (BioGRID) [PMID 28718761]; EIF3K (BioGRID) [PMID 22863883]; EIF4B (BioGRID) [PMID 35831314]; ELAVL1 (BioGRID) [PMID 19322201]; ELOB (BioGRID) [PMID 28718761]; EPB41 (BioGRID) [PMID 28718761]; EPS15L1 (BioGRID) [PMID 28718761]; ESR2 (BioGRID) [PMID 29509190]; FKBP4 (BioGRID) [PMID 35271311]; FLNA (BioGRID) [PMID 22863883]; GAA (BioGRID) [PMID 30217970]; GEMIN5 (BioGRID) [PMID 35831314]; GLMN (BioGRID) [PMID 33961781]; GSPT1 (BioGRID) [PMID 35831314]; HNRNPA2B1 (BioGRID) [PMID 22863883]; HNRNPH1 (BioGRID) [PMID 26760575]; HOOK2 (IntAct) [PMID 34882091]; HOOK3 (BioGRID) [PMID 28718761]; HSCB (IntAct/BioGRID) [PMID 28380382]; IGF2R (BioGRID) [PMID 28718761]; ITSN1 (BioGRID) [PMID 28718761].
DYNC1LI2 interacts with JPT2 (BioGRID) [PMID 28718761]; KIF5B (BioGRID) [PMID 35831314]; KLC1 (BioGRID) [PMID 35831314]; LINC00632 (BioGRID) [PMID 36527092]; MAPRE1 (BioGRID) [PMID 35271311]; MAVS (BioGRID) [PMID 28718761]; MRPL54 (BioGRID) [PMID 35831314]; MYC (BioGRID) [PMID 35013218]; NCBP1 (BioGRID) [PMID 35831314]; NEK4 (IntAct/BioGRID) [PMID 25798074]; NFKB1 (BioGRID) [PMID 35831314]; NIN (IntAct/BioGRID) [PMID 26638075, 28718761]; NINL (IntAct/BioGRID) [PMID 26485645, 26638075, 28718761]; NMT1 (BioGRID) [PMID 22863883]; NRP1 (BioGRID) [PMID 34709727]; NTRK1 (BioGRID) [PMID 25921289]; NUBP1 (BioGRID) [PMID 28718761]; OGA (BioGRID) [PMID 35831314]; OGT (BioGRID) [PMID 32994395]; PAFAH1B1 (BioGRID) [PMID 35271311]; PAFAH1B2 (IntAct) [PMID 26496610]; PALM2AKAP2 (BioGRID) [PMID 28718761]; PBK (BioGRID) [PMID 35831314]; PCBP4 (IntAct/BioGRID) [PMID 28514442]; PDLIM5 (BioGRID) [PMID 35831314].
DYNC1LI2 interacts with PHACTR4 (BioGRID) [PMID 28718761]; PJA2 (BioGRID) [PMID 28718761]; PLEKHA4 (BioGRID) [PMID 31091453]; POLR1C (BioGRID) [PMID 28718761]; PRKN (BioGRID) [PMID 35256949, 35987950]; PRUNE2 (BioGRID) [PMID 22863883]; PSMB6 (BioGRID) [PMID 35831314]; PUS1 (BioGRID) [PMID 28718761]; RAB11A (BioGRID) [PMID 37232246]; RACK1 (BioGRID) [PMID 22863883]; RASEF (BioGRID) [PMID 33961781]; RELA (BioGRID) [PMID 35831314]; RPP25L (BioGRID) [PMID 28718761]; RPS20 (BioGRID) [PMID 35831314]; RPS23 (BioGRID) [PMID 22863883]; RPS26 (BioGRID) [PMID 22863883]; RPS5 (BioGRID) [PMID 22863883]; RPS7 (BioGRID) [PMID 28718761]; RPSA (BioGRID) [PMID 22863883]; RUFY1 (BioGRID) [PMID 36282215]; SCAMP1 (BioGRID) [PMID 28718761]; SEPTIN6 (BioGRID) [PMID 28718761]; SH3GL1 (BioGRID) [PMID 28718761]; SHMT2 (BioGRID) [PMID 28718761]; SNCA (BioGRID) [PMID 36634849].
DYNC1LI2 interacts with SNW1 (IntAct/BioGRID) [PMID 20467437]; SORBS1 (BioGRID) [PMID 28718761]; SQSTM1 (BioGRID) [PMID 30581152]; SYNJ1 (BioGRID) [PMID 28718761]; TAGLN (IntAct) [PMID 32774160]; TANC1 (BioGRID) [PMID 28718761]; TCTE1 (IntAct) [PMID 26638075]; TMPRSS11B (BioGRID) [PMID 34709727]; TNIK (BioGRID) [PMID 28718761]; TPD52L2 (BioGRID) [PMID 28718761]; TRIM28 (BioGRID) [PMID 35831314]; TRIM58 (BioGRID) [PMID 25241935]; TRIM67 (BioGRID) [PMID 36215168]; TSNAX (BioGRID) [PMID 35831314]; TUBB4B (BioGRID) [PMID 35271311]; TUT7 (BioGRID) [PMID 28718761]; VCP (BioGRID) [PMID 29540532]; WDR11 (BioGRID) [PMID 28718761]; WDR5 (BioGRID) [PMID 33022573]; YBX1 (BioGRID) [PMID 22863883].
DYNC1LI2 is in a complex with DYNC1H1 (IntAct) [PMID 14681455, 24986880]; DYNC1I2 (IntAct) [PMID 14681455, 24986880]; DYNLL1 (IntAct) [PMID 14681455, 24986880]; DYNLRB1 (IntAct) [PMID 14681455, 24986880]; DYNLT1 (IntAct) [PMID 14681455, 24986880].